Transcription factor: NR2E3 (nuclear receptor subfamily 2 group E member 3)
Species: Homo sapiens
Database: ChEA3 tissue library, brain
Content: genes co-expressed with the factor in samples of this tissue

Co-expressed genes (300):
OR13C1P, RPS3P2, AF131215.1, HNRNPA1P7, ATP5PDP4, MED6P1, ULK4P1, PHACTR2, ATF7IP, CTC-451A6.5, TGIF2LY, IFNWP2, DISC1, BEND4, TEKTL1, FCF1P2, RPL7P14, RP11-261B23.2, C9orf57, RP11-384A12.1, TBC1D31, RSL24D1P2, LRRC49, NLRP13, RPL26P3,
LSM6P2, ZNF45, CCT4P2, ADIPOR1P1, MRPL9P1, CTB-31N19.2, PCED1CP, CFTR, DNAJB9, USP51, FABP5P4, DNMT3L, AC011043.1, RP4-635E18.9, IFNA17, LLNLF-191C12.1, PRSS38, RPS5P2, RPL21P108, RP11-149F8.4, RP11-255H23.2, OR5BS1, RP11-3K24.1, ZIK1, CPN2,
RP11-356K22.1, BCRP1, TTC6, DELEC1, BPIFB9P, AC002429.5, AC093166.4, RP11-96L14.8, GALR1, RP13-539F13.2, TMC3, STMN1, PYY, BANF2, OR51N1P, RBM17P3, CALM2, CTA-292E10.7, MAP1B, RP11-337C18.4, MED15P3, TMPRSS11F, PRR4, RDH16, RP11-95J11.1,
LDHAL6CP, ALPK1, TMPOP1, RP11-1319K7.1, RP11-195E2.2, RPS15AP32, TIMM23B, ACTL10, GABPB2, OR8R1P, GPR83, PDK1, DCP2, DYNAP, KRT8P41, RPS15AP16, RP11-453N18.1, QRICH1, ANKRD20A5P, UTY, RP11-153M7.3, LINC02898, RP11-572P18.1, SMCO1, DPYSL2,
DDX10P1, MLLT3, MRI1, YPEL5P2, ANKRD20A19P, SLC2A7, KIR3DX1, RNGTTP1, MCFD2P1, XKR6, UGT2A1, MCTP2, HSD17B7, RP11-438E8.2, SRPRB, RP11-122L4.2, CTB-50L17.14, AL365202.1, RP11-468N14.10, RPL7L1P7, RHEX, NGLY1, OR5AH1P, SYNE2, SLC2A3P1,
CES1P1, TMEM176B, TMEM52B, RP11-216M21.4, MEIS1, RP4-687K1.2, ZNF827, SPMIP5, BANP, ADH4, CNGB1, METTL21EP, NPM1P14, ACSM2A, DAAM1, ARID4A, NT5C1B, RANBP17, ANAPC15, LRRIQ1, SLFN12L, CELA3B, ADGRE1, AC005017.2, SEC22B,
TFB1M, PTCHD3P3, KRT18P33, CAPZA1, HLA-T, SLC22A11, CSNK1A1, CCDC73, RP11-484L7.2, ANO5, RAD51AP1, DDX60L, DOCK11, EIF2B3, GIN1, HYAL4, GAPDHP40, CEP85, GAPDHP61, LECT2, IMMP2L, SLC22A25, XAGE5, TSC22D2, RP11-99A14.1,
UST, TCEANC2, TOPORS, RP11-386I23.1, SARNP, RP13-395E19.4, RP11-157L3.6, RP3-450M14.1, ZNF549, GBP6, EFCAB3, PDE4DIPP4, ZNF789, TMEM236, DHX40, PTEN, PRORP, GIPR, RP11-568K15.1, TAS2R1, C1orf56, NDUFS3, SULT1C5P, VN1R81P, RP11-848G14.2,
INSL6, GTF2IP7, CEP44, NYAP2, NUTF2, LRRC10, MIER1, LINS1, RP11-749H20.3, RP11-40C6.2, RP5-1000K24.2, FSD1L, ANKRD10, SLC16A4, TRBV5-8, NIPSNAP3B, STX8P1, COX6CP17, RP11-291L22.9, THOC2, RP11-87O11.1, THUMPD1, CTD-2116N17.1, RP11-507D14.4, CASP10,
PCBD2, CAPS2, KCNE1, HTRA4, ERO1A, RP11-798K23.5, RP1-76C18.1, RP11-697E2.10, OR6C7P, MTPAP, TBC1D3P6, ZC3H11D, RP11-84A14.6, COG6, WDR93, ANXA4, PKMP5, TNFRSF9, ZNF812P, MTND6P21, RNF135, PEX2, TMEM42, RP11-453E17.3, ZNF785,
FAM111A, HLTF, TRMT2B, MCOLN3, CREB5, DENND1B, UBE2G1, SLC30A2, POLI, POTEC, KLRG1, SCART1, RAD51B, IGHV3OR16-12, AL355480.3, TECRL, CTD-2554C21.2, SPACA3, TOMM22P4, RP11-203I2.2, NHSL1, CST9LP2, CLN5, RPL23AP36, RP11-131K17.1,
PARP15, FMO5, ZNF300P1, FUNDC1, CTD-2301A4.3, NPAP1, RP11-144C9.1, RP11-1217F2.9, TRDJ2, NPHP3, RP11-420K10.1, RP5-1116H23.1, GLYATL1, NUP107, NR2E1, MICE, AC073333.1, LRRC37A14P, RBM22P1, SMIM31, CH17-38B12.4, LIMCH1, C1QTNF9, SLC5A1, AF111168.1
